microRNA set: Glycosaminoglycan degradation
Species: Homo sapiens
Database: miEAA, KEGG mature

microRNAs (253):
hsa-let-7b-5p, hsa-miR-103a-3p, hsa-miR-106a-5p, hsa-miR-106b-5p, hsa-miR-107, hsa-miR-122-5p, hsa-miR-1258, hsa-miR-1261, hsa-miR-1262, hsa-miR-1272, hsa-miR-1273h-3p, hsa-miR-1273h-5p, hsa-miR-1296-3p, hsa-miR-1297, hsa-miR-1304-3p, hsa-miR-1307-3p, hsa-miR-1322, hsa-miR-1343-3p, hsa-miR-1343-5p, hsa-miR-143-5p, hsa-miR-149-3p, hsa-miR-155-5p, hsa-miR-16-5p, hsa-miR-17-5p, hsa-miR-181a-5p,
hsa-miR-181b-5p, hsa-miR-181c-5p, hsa-miR-181d-5p, hsa-miR-1827, hsa-miR-183-5p, hsa-miR-185-3p, hsa-miR-186-5p, hsa-miR-1908-5p, hsa-miR-1909-3p, hsa-miR-190a-3p, hsa-miR-1913, hsa-miR-1976, hsa-miR-20a-5p, hsa-miR-20b-3p, hsa-miR-20b-5p, hsa-miR-2114-5p, hsa-miR-215-3p, hsa-miR-224-5p, hsa-miR-23a-5p, hsa-miR-23b-3p, hsa-miR-23b-5p, hsa-miR-24-3p, hsa-miR-25-3p, hsa-miR-25-5p, hsa-miR-2682-5p,
hsa-miR-26a-5p, hsa-miR-26b-5p, hsa-miR-30a-3p, hsa-miR-30b-3p, hsa-miR-30c-1-3p, hsa-miR-30c-2-3p, hsa-miR-30e-3p, hsa-miR-3122, hsa-miR-3133, hsa-miR-3135b, hsa-miR-3150a-3p, hsa-miR-3161, hsa-miR-3164, hsa-miR-3166, hsa-miR-3175, hsa-miR-3179, hsa-miR-3189-5p, hsa-miR-3190-3p, hsa-miR-3190-5p, hsa-miR-3202, hsa-miR-320e, hsa-miR-324-3p, hsa-miR-335-5p, hsa-miR-340-3p, hsa-miR-342-3p,
hsa-miR-34a-5p, hsa-miR-34b-5p, hsa-miR-34c-5p, hsa-miR-3606-5p, hsa-miR-3609, hsa-miR-3612, hsa-miR-3652, hsa-miR-3664-3p, hsa-miR-3672, hsa-miR-3675-3p, hsa-miR-3681-5p, hsa-miR-3689a-3p, hsa-miR-3689b-3p, hsa-miR-3689c, hsa-miR-3689d, hsa-miR-376b-5p, hsa-miR-376c-5p, hsa-miR-383-3p, hsa-miR-3913-5p, hsa-miR-3918, hsa-miR-3926, hsa-miR-3944-5p, hsa-miR-4252, hsa-miR-4279, hsa-miR-4282,
hsa-miR-4284, hsa-miR-4430, hsa-miR-4433a-3p, hsa-miR-4465, hsa-miR-4476, hsa-miR-4481, hsa-miR-449a, hsa-miR-449b-3p, hsa-miR-449b-5p, hsa-miR-449c-5p, hsa-miR-450a-1-3p, hsa-miR-4514, hsa-miR-4519, hsa-miR-4536-5p, hsa-miR-4537, hsa-miR-454-5p, hsa-miR-455-3p, hsa-miR-4634, hsa-miR-4638-5p, hsa-miR-4667-5p, hsa-miR-4683, hsa-miR-4684-5p, hsa-miR-4692, hsa-miR-4695-5p, hsa-miR-4700-5p,
hsa-miR-4701-3p, hsa-miR-4722-3p, hsa-miR-4722-5p, hsa-miR-4728-5p, hsa-miR-4745-5p, hsa-miR-4746-3p, hsa-miR-4758-3p, hsa-miR-4760-3p, hsa-miR-4767, hsa-miR-4768-3p, hsa-miR-4771, hsa-miR-4772-3p, hsa-miR-4786-5p, hsa-miR-484, hsa-miR-485-3p, hsa-miR-491-5p, hsa-miR-495-5p, hsa-miR-5001-3p, hsa-miR-500b-3p, hsa-miR-5011-5p, hsa-miR-504-3p, hsa-miR-505-5p, hsa-miR-508-5p, hsa-miR-510-5p, hsa-miR-512-5p,
hsa-miR-5186, hsa-miR-5189-3p, hsa-miR-5197-3p, hsa-miR-519a-3p, hsa-miR-519b-3p, hsa-miR-519c-3p, hsa-miR-519d-3p, hsa-miR-520d-5p, hsa-miR-524-5p, hsa-miR-526b-3p, hsa-miR-526b-5p, hsa-miR-539-3p, hsa-miR-542-3p, hsa-miR-548ah-5p, hsa-miR-548az-5p, hsa-miR-548s, hsa-miR-548t-5p, hsa-miR-5571-5p, hsa-miR-558, hsa-miR-5580-3p, hsa-miR-5588-3p, hsa-miR-5690, hsa-miR-5693, hsa-miR-5697, hsa-miR-5698,
hsa-miR-5699-5p, hsa-miR-6085, hsa-miR-6132, hsa-miR-6134, hsa-miR-615-3p, hsa-miR-6499-3p, hsa-miR-650, hsa-miR-6511b-5p, hsa-miR-6512-3p, hsa-miR-6513-5p, hsa-miR-6516-5p, hsa-miR-652-5p, hsa-miR-658, hsa-miR-660-3p, hsa-miR-663a, hsa-miR-664a-3p, hsa-miR-665, hsa-miR-6720-3p, hsa-miR-6720-5p, hsa-miR-6722-3p, hsa-miR-6727-3p, hsa-miR-6736-5p, hsa-miR-6741-3p, hsa-miR-6742-3p, hsa-miR-6747-3p,
hsa-miR-6763-5p, hsa-miR-6771-3p, hsa-miR-6773-3p, hsa-miR-6776-5p, hsa-miR-6778-3p, hsa-miR-6779-5p, hsa-miR-6780a-5p, hsa-miR-6783-3p, hsa-miR-6785-5p, hsa-miR-6787-5p, hsa-miR-6788-5p, hsa-miR-6791-3p, hsa-miR-6799-5p, hsa-miR-6808-5p, hsa-miR-6811-5p, hsa-miR-6813-5p, hsa-miR-6820-3p, hsa-miR-6825-5p, hsa-miR-6827-3p, hsa-miR-6829-3p, hsa-miR-6836-3p, hsa-miR-6836-5p, hsa-miR-6840-3p, hsa-miR-6849-3p, hsa-miR-6849-5p,
hsa-miR-6851-5p, hsa-miR-6852-5p, hsa-miR-6864-3p, hsa-miR-6871-5p, hsa-miR-6874-5p, hsa-miR-6876-5p, hsa-miR-6879-3p, hsa-miR-6883-5p, hsa-miR-6888-5p, hsa-miR-6890-3p, hsa-miR-6893-5p, hsa-miR-6895-5p, hsa-miR-7106-5p, hsa-miR-7153-3p, hsa-miR-760, hsa-miR-766-3p, hsa-miR-769-5p, hsa-miR-7850-5p, hsa-miR-8057, hsa-miR-8089, hsa-miR-887-5p, hsa-miR-891a-3p, hsa-miR-9-5p, hsa-miR-93-5p, hsa-miR-939-3p,
hsa-miR-939-5p, hsa-miR-940, hsa-miR-941
